# TG(16:0/14:1(9Z)/18:3(9Z,12Z,15Z))

Organism: Homo sapiens
Source: Harmonizome dataset HMDB Metabolites of Enzymes
Set type: metabolite
Association: protein-metabolite associations by manual literature curation
Measurement: association by literature curation

Genes (34):
- APOA1 (apolipoprotein A1)
- APOA4 (apolipoprotein A4)
- APOA5 (apolipoprotein A5)
- APOB (apolipoprotein B)
- APOC3 (apolipoprotein C3)
- APOE (apolipoprotein E)
- CD36 (CD36 molecule (CD36 blood group))
- CEL (carboxyl ester lipase)
- CES1 (carboxylesterase 1)
- CETP (cholesteryl ester transfer protein)
- CPT1A (carnitine palmitoyltransferase 1A)
- CPT1B (carnitine palmitoyltransferase 1B)
- CPT2 (carnitine palmitoyltransferase 2)
- DGAT1 (diacylglycerol O-acyltransferase 1)
- DGAT2 (diacylglycerol O-acyltransferase 2)
- LIPA (lipase A, lysosomal acid type)
- LIPC (lipase C, hepatic type)
- LIPE (lipase E, hormone sensitive type)
- LIPF (lipase F, gastric type)
- LIPG (lipase G, endothelial type)
- LPL (lipoprotein lipase)
- MGLL (monoglyceride lipase)
- MOGAT1 (monoacylglycerol O-acyltransferase 1)
- MOGAT2 (monoacylglycerol O-acyltransferase 2)
- MOGAT3 (monoacylglycerol O-acyltransferase 3)
- MTTP (microsomal triglyceride transfer protein)
- P4HB (prolyl 4-hydroxylase subunit beta)
- PLB1 (phospholipase B1)
- PNLIP (pancreatic lipase)
- PNLIPRP1 (pancreatic lipase related protein 1)
- PNLIPRP2 (pancreatic lipase related protein 2 (gene/pseudogene))
- PNPLA3 (patatin like domain 3, 1-acylglycerol-3-phosphate O-acyltransferase)
- PNPLA4 (patatin like domain 4, phospholipase and triacylglycerol lipase)
- SLC27A1 (solute carrier family 27 member 1)

Link: http://www.hmdb.ca/metabolites/HMDB44046
